BIOCARTA_TCAPOPTOSIS_PATHWAY
Rattus norvegicus, MSigDB C2, Enrichment Map gene sets

Note: members projected from human orthologs

Genes (9):
- Ccr5 (C-C motif chemokine receptor 5)
- Cd247 (Cd247 molecule)
- Cd28 (Cd28 molecule)
- Cd3d (CD3 delta subunit of T-cell receptor complex)
- Cd3e (CD3 epsilon subunit of T-cell receptor complex)
- Cd3g (CD3 gamma subunit of T-cell receptor complex)
- Cd4 (Cd4 molecule)
- Fas (Fas cell surface death receptor)
- Faslg (Fas ligand)
